Disease: multiple endocrine neoplasia
Species: Xenopus laevis
Database: Alliance of Genome Resources disease annotations
Description: A syndrome that is characterized by tumors in at least two endocrine glands.
Identifier: DOID:3125
Synonyms: ENDOCRINE NEOPLASIA; familial endocrine adenomatoses; familial endocrine adenomatosis; multiple endocrine adenomatoses; multiple endocrine adenomatosis; multiple endocrine adenopathies
Parent terms: is a Multiple Primary Neoplasms; is a Hereditary Neoplastic Syndromes; is a Endocrine Gland Neoplasms
Child terms with annotated genes: multiple endocrine neoplasia type 2A (2); multiple endocrine neoplasia type 2B (2); multiple endocrine neoplasia type 1 (3)
Evidence codes: IEA electronic annotation

Associated genes (2):
- max.L (MYC associated factor X L homeolog): implicated via orthology, IEA based on MAX (Hsa)
- max.S (MYC associated factor X S homeolog): implicated via orthology, IEA based on MAX (Hsa)

Further genes annotated to more specific terms (5):
fgf2.L fgf2.S men1.L ret.L ret.S
